# protein O-linked glycosylation

Organism: Candida tropicalis MYA-3404
Source: Gene Ontology annotations
Aspect: biological process
Evidence codes: IEA electronic annotation

A glycoprotein biosynthetic process starting with the covalent linkage of carbohydrate or carbohydrate derivative unit via a glycosidic bond to the oxygen atom of a serine, threonine, hydroxylysine, hydroxyproline or tyrosine side chain in a protein, which can be further elongated with the sequential addition of sugar units resulting in the formation of a protein O-linked glycan.

Genes annotated directly: acts upstream of or within, IEA (9):
- PMT1 (dolichyl-phosphate-mannose-protein mannosyltransferase)
- PMT4 (dolichyl-phosphate-mannose-protein mannosyltransferase)
- MNT1 (alpha-1,2-mannosyltransferase KTR1)
- PMT5 (putative dolichyl-phosphate-mannose--protein mannosyltransferase)
- DPM3 (Dpm3p)
- DPM1 (dolichyl-phosphate beta-D-mannosyltransferase)
- PMT6 (dolichyl-phosphate-mannose-protein mannosyltransferase)
- GDA1 (guanosine diphosphatase)
- PMT2 (dolichyl-phosphate-mannose-protein mannosyltransferase)

Further genes annotated to more specific terms (4):
BMT3, CTRG_00792, CTRG_05630, MNT2

Identifier: GO:0006493
Synonyms: protein amino acid O-linked glycosylation
Parent terms: is a glycoprotein biosynthetic process
Child terms with annotated genes: protein O-linked glycosylation via mannose (7)
